Set: YD8
Species: Homo sapiens
Database: Harmonizome dataset CCLE Cell Line Gene Mutation Profiles
Description: cell line derived from upper_aerodigestive_tract (Cancer Cell Line Encyclopedia)
Set type: cell line
Association: gene-cell line associations by mutation of gene in cell line
Measurement: gene mutation by hybrid capture sequencing

Genes (79):
- AKAP12 (A-kinase anchoring protein 12)
- VEGFC (vascular endothelial growth factor C)
- DYRK1A (dual specificity tyrosine phosphorylation regulated kinase 1A)
- NR1H2 (nuclear receptor subfamily 1 group H member 2)
- NPM1 (nucleophosmin 1)
- ALPK1 (alpha kinase 1)
- CCR5 (C-C motif chemokine receptor 5)
- MAML2 (mastermind like transcriptional coactivator 2)
- UNC13C (unc-13 homolog C)
- LATS2 (large tumor suppressor kinase 2)
- PDCD11 (programmed cell death 11)
- AURKC (aurora kinase C)
- FNTA (farnesyltransferase, CAAX box, subunit alpha)
- TMEM123 (transmembrane protein 123)
- NCAM1 (neural cell adhesion molecule 1)
- DHFR (dihydrofolate reductase)
- ABCC4 (ATP binding cassette subfamily C member 4 (PEL blood group))
- IKBKB (inhibitor of nuclear factor kappa B kinase subunit beta)
- CLTCL1 (clathrin heavy chain like 1)
- TP63 (tumor protein p63)
- CEP43 (centrosomal protein 43)
- CDKN1A (cyclin dependent kinase inhibitor 1A)
- ETV1 (ETS variant transcription factor 1)
- EGF (epidermal growth factor)
- PDK4 (pyruvate dehydrogenase kinase 4)
- PIK3C2A (phosphatidylinositol-4-phosphate 3-kinase catalytic subunit type 2 alpha)
- PAX3 (paired box 3)
- TAOK3 (TAO kinase 3)
- KAT6B (lysine acetyltransferase 6B)
- MKNK2 (MAPK interacting serine/threonine kinase 2)
- PDE4DIP (phosphodiesterase 4D interacting protein)
- TYK2 (tyrosine kinase 2)
- ROBO2 (roundabout guidance receptor 2)
- TOX3 (TOX high mobility group box family member 3)
- POU5F1B (POU class 5 homeobox 1B)
- NPRL2 (NPR2 like, GATOR1 complex subunit)
- PIK3C2G (phosphatidylinositol-4-phosphate 3-kinase catalytic subunit type 2 gamma)
- FMN2 (formin 2)
- PRKDC (protein kinase, DNA-activated, catalytic subunit)
- KRAS (KRas proto-oncogene, GTPase)
- NPR2 (natriuretic peptide receptor 2)
- NUAK1 (NUAK family kinase 1)
- ATRX (ATRX chromatin remodeler)
- BRSK2 (BR serine/threonine kinase 2)
- STK31 (serine/threonine kinase 31)
- PIP5K1A (phosphatidylinositol-4-phosphate 5-kinase type 1 alpha)
- MYO3B (myosin IIIB)
- ADAM28 (ADAM metallopeptidase domain 28)
- HSP90B1 (heat shock protein 90 beta family member 1)
- ULK4 (unc-51 like kinase 4)
- EIF3A (eukaryotic translation initiation factor 3 subunit A)
- EPHA6 (EPH receptor A6)
- TENM1 (teneurin transmembrane protein 1)
- TEC (tec protein tyrosine kinase)
- WNK4 (WNK lysine deficient protein kinase 4)
- ITGB1 (integrin subunit beta 1)
- WNK1 (WNK lysine deficient protein kinase 1)
- STAT5A (signal transducer and activator of transcription 5A)
- MASTL (microtubule associated serine/threonine kinase like)
- NEK3 (NIMA related kinase 3)
- ALS2 (alsin Rho guanine nucleotide exchange factor ALS2)
- ADGRG4 (adhesion G protein-coupled receptor G4)
- NF1 (neurofibromin 1)
- NPR1 (natriuretic peptide receptor 1)
- F8 (coagulation factor VIII)
- MYLK (myosin light chain kinase)
- HIF1A (hypoxia inducible factor 1 subunit alpha)
- TTN (titin)
- PAK3 (p21 (RAC1) activated kinase 3)
- ILK (integrin linked kinase)
- GRIA3 (glutamate ionotropic receptor AMPA type subunit 3)
- SHC1 (SHC adaptor protein 1)
- NFKBIA (NFKB inhibitor alpha)
- NUTM1 (NUT midline carcinoma family member 1)
- MAP3K7 (mitogen-activated protein kinase kinase kinase 7)
- NTRK2 (neurotrophic receptor tyrosine kinase 2)
- RECQL4 (RecQ like helicase 4)
- STRADA (STE20 related adaptor alpha)
- BIRC6 (baculoviral IAP repeat containing 6)
